VISILIZUMAB
Homo sapiens, DGIdb

Targets (5):
- ITGB2 (integrin subunit beta 2): NCI
- CD3D (CD3 delta subunit of T-cell receptor complex): TdgClinicalTrial
- CD3G (CD3 gamma subunit of T-cell receptor complex): TdgClinicalTrial
- CTLA4 (cytotoxic T-lymphocyte associated protein 4): NCI
- CD3E (CD3 epsilon subunit of T-cell receptor complex): inhibitor; ChEMBL, TdgClinicalTrial
